Organism: Homo sapiens
Source: miEAA, miRTarBase mature

microRNAs (20):
hsa-miR-140-3p, hsa-miR-188-3p, hsa-miR-1976, hsa-miR-218-5p, hsa-miR-3606-3p, hsa-miR-3674, hsa-miR-4279, hsa-miR-4433a-5p, hsa-miR-4446-5p, hsa-miR-4464, hsa-miR-4476, hsa-miR-4490, hsa-miR-4748, hsa-miR-5087, hsa-miR-513a-3p, hsa-miR-513c-3p, hsa-miR-5588-3p, hsa-miR-627-3p, hsa-miR-629-3p, hsa-miR-6876-5p

microRNA set: C3orf52
